# molecular layer corpus cerebelli

Organism: Danio rerio
Source: FishEnrichr library Phenotype GeneRIF Predicted zscore
Set type: genes predicted for the term from their co-expression with genes already linked to it

Genes (45):
- adarb1a (adenosine deaminase RNA specific B1a)
- agrn (agrin)
- atp6v1aa (ATPase H+ transporting V1 subunit Aa)
- bmp10 (bone morphogenetic protein 10)
- cacna1aa (calcium voltage-gated channel subunit alpha1 Aa)
- clstn1 (calsyntenin 1)
- cmlc1 (cardiac myosin light chain-1)
- cntn1b (contactin 1b)
- dmxl2 (Dmx like 2)
- dpysl3 (dihydropyrimidinase like 3)
- gabrb2a (gamma-aminobutyric acid type A receptor subunit beta2a)
- hspb11 (heat shock protein, alpha-crystallin-related, b11)
- hspb7 (heat shock protein family B (small) member 7)
- kcnh6a (potassium voltage-gated channel subfamily H member 6a)
- kidins220b (kinase D interacting substrate 220b)
- kif1b (kinesin family member 1B)
- kif5aa (kinesin family member 5A, a)
- ldb2a (LIM domain binding 2a)
- lrrc39 (leucine rich repeat containing 39)
- lurap1 (leucine rich adaptor protein 1)
- mef2ca (myocyte enhancer factor 2ca)
- msrb3 (methionine sulfoxide reductase B3)
- mylk3 (myosin light chain kinase 3)
- ndrg4 (NDRG family member 4)
- neurod1 (neuronal differentiation 1)
- nkx2-5 (NK2 homeobox 5)
- npas4a (neuronal PAS domain protein 4a)
- nppa (natriuretic peptide A)
- nsfa (N-ethylmaleimide-sensitive factor a)
- pcdh17 (protocadherin 17)
- pgk1 (phosphoglycerate kinase 1)
- popdc2 (popeye domain cAMP effector 2)
- ppp2r3a (protein phosphatase 2, regulatory subunit B'', alpha)
- pth4 (parathyroid hormone 4)
- rnf207b (ring finger protein 207b)
- rxfp1 (relaxin family peptide receptor 1)
- scn8aa (sodium channel, voltage gated, type VIII, alpha subunit a)
- shox (shox homeobox)
- snap25a (synaptosome associated protein 25a)
- styxl2 (serine/threonine/tyrosine interacting like 2)
- tcf7l2 (transcription factor 7 like 2)
- tnni1a (troponin I type 1a (skeletal, slow))
- tnnt2a (troponin T type 2a (cardiac))
- trim63a (tripartite motif containing 63a)
- zbtb4 (zinc finger and BTB domain containing 4)
